Organism: Bos taurus
Source: Gene Ontology annotations
Aspect: molecular function
Evidence codes: IBA biological aspect of ancestor; IEA electronic annotation

Genes annotated directly (2):
- HIRIP3 (HIRA interacting protein 3): enables, IEA
- SUPT16H (SPT16 homolog, facilitates chromatin remodeling subunit): contributes to, IBA

GO term: H2A-H2B histone complex chaperone activity
A histone chaperone that carries a H2A-H2B histone complex.
Identifier: GO:0000511
Synonyms: H2A-H2B histone carrier activity
Parent terms: is a histone chaperone activity
